# RAG1 (recombination activating 1)

Organism: Homo sapiens
Source: ChEA3 tissue library, other lower GI
Content: genes co-expressed with the factor in samples of this tissue

Co-expressed genes (300):
CCNG1 SSX2IP ZNF189 FMO4 ATL2 SEC24A DENND5B B3GNT5 VPS35 ABCB10 ADD3 GLCE MACIR TMEM38B PELI2 ATP2B1 PON2 MAN2A1 RAVER2 AP5M1 CDK8 ACVR1C TMEM64 GLS CROT
PANK3 PLA2G12A SLC35D1 NUDT12 CILK1 NDFIP2 NT5C3A MAN1A1 SNX4 NAPEPLD MB21D2 IPMK ARHGAP18 C1GALT1 PLCXD2 LMBRD2 PLOD2 VTA1 LRRC8D MED14 MINPP1 AK3 TM9SF2 C5 SEC23A
VAPA COX11 CD302 RHOT1 SCYL2 ANKMY2 CAMK2D MARCHF6 TMEM117 REEP3 SNX2 GALNT1 RALYL SESN1 NEK7 CD164 SPAST MOB3B NCOA4 VPS13A USP12 LTA4H PANK1 ARHGAP12 LPGAT1
NFATC2 MED12L RAB22A UGT8 UBTD2 DDAH1 MTM1 ABHD17B CD2AP PKN2 EML4 TMEM65 ATP11B GDI2 SNX6 CASP3 BCL2L11 AGFG1 SOS1 BRWD3 SLC25A46 PPP4R3B RRAS2 FOXJ3 STX7
ARL5B RMND5A GNG12 GCNT1 FAM135A SLC2A2 NADK2 LY75 FOXN2 PPP1CC GMCL1 CCDC68 AP1AR RP11-407N17.3 GAB1 STX3 GIPC2 EFR3A NCR3LG1 ANO6 YES1 DIPK2A PICALM DPP8 ABHD13
SNX18 LCOR CAB39 CXADR ATRN PUM2 ONECUT2 TRAPPC8 SOCS6 HS2ST1 NIPA1 NPTN NAA30 KCTD9 EGLN1 TCP10L2 FLRT3 HECA XK OPA1 FZD5 ARL5A ATE1 CHPT1 ZNF664
PCGF5 GALC PRKAB2 FEM1B HYCC1 KCTD3 NR3C1 ZBTB2 PLD1 ABCD3 MIER3 IREB2 SMIM15 CASK LMBRD1 CPD TBC1D23 EEIG2 PIK3CB ZNF12 MCOLN3 ERO1B LEMD3 KLHL15 CDS1
NECTIN3 ARFGEF2 PALS1 PPM1A USP38 DCUN1D1 UBL3 COBLL1 ARHGAP42 CREBL2 ALS2 VPS36 EIF2A BIVM-ERCC5 PLPP6 RNF11 ERBIN GAS2L3 UBE4A RPS6KA3 SOS2 LRPPRC EIF4B KAT2B SLCO4C1
CCDC50 A1CF LNX2 TWF1 PPP4R3A LGALSL HACD2 RFX7 TMED7 KIF5B GALNTL6 ALDH5A1 GPAM STARD4 ADGRG4 TRAF6 MAF SEL1L SNX3 FAR1 ADGRG6 DLG1 G3BP2 PRDM10 CDKN1B
KLF3 SEMA6D ZC3H12C UBP1 CNOT6 PUS10 ZSWIM5 PAXBP1 TDRD7 CPOX ITPRID2 DENND4C PAG1 ARMC1 LAMTOR3 C6orf120 TRHDE TOM1L1 RBM27 PNRC2 SGMS1 PIK3C2A PI4K2B PPIP5K1 WASL
RAP2A DCLRE1A TMEM87B PPP2R2A GTF2H1 NCKAP1 CPEB3 TOMM70 UPRT PAX6 ATP6V1C1 PPP3R1 ATP7A EDEM3 FAM8A1 LRRC40 WAC NDUFA5 RCOR3 CPNE3 RAB6A CUL2 UBE2G1 ELF1 STRN
NELL2 EIF3E ERLIN2 F2RL1 PFKFB2 PGAP1 TDP2 NHLRC2 GSK3B WDFY1 SP1 HMGCS1 SC5D CAPN7 TRMT1L ELMOD2 SOX6 SAP30L MFSD8 ACE2 SLC9A6 ESRRG RP11-835E18.4 BTBD1 ENTPD7
